Organism: Homo sapiens
Source: ChEA3 tissue library, colon
Content: genes co-expressed with the factor in samples of this tissue

Co-expressed genes (300):
RP11-61N20.3, DLX2, ZNF174, THAP9, AC093616.4, HOMER1, ULBP3, ZNF878, RAET1L, FAM220A, ZSCAN21, TUBB2BP1, SOX15, SPATA31H1, ZBTB46, CBARP, KLHL40, TYW1B, WDR47, ADPRHL1, POLB, RPS7P1, TUBB2A, KLHL26, FBXO33,
ULBP1, DUSP14, KCNJ4, HOXB4, ELP1, PRDX1, ANXA2, ELOVL3, MED27, SUGT1P1, RAE1, ATP6V1A, GPR137B, ANKRD42, PSMC2, UBE2SP2, MED6, CITED1, SIRT1, BAIAP2, YWHAG, RFPL3S, MICE, ZNF77, MFAP3L,
ZKSCAN5, HCN2, MOSPD1, CBR3, EIF5A2, ARL13B, CFAP20, SSR4P1, FBXW10B, ENDOU, LRRC23, VGF, KLHL15, FOXD3, CDC14B, TCAF2P1, DYRK3, ARC, TMPRSS9, PHTF2, BEND3P3, PRX, WIPI2, CYP2U1, PORCN,
ZNF410, NUTM2E, CASTOR2, TMEM81, CCDC121, SRXN1, VXN, LRRC42, SYCE2, CTR9, TCP10L, HSF2, RP11-446E9.1, RP11-723O4.3, LYPD3, GOLGA8CP, B4GALT6, GOLGA6A, RANBP6, RP11-582E3.4, ABL2, GTF2B, NUDT17, FAM53A, DNAJC6,
IFITM10, RP11-465B22.3, SAR1A, MATCAP2, ELOA, TXNL4B, CTD-2666L21.1, COQ10A, PIP5K1A, POR, ZNF473, RCL1, EIF2S1, TIGD3, BRMS1L, DLG2, MAP2K1, TEX14BP, CTSV, HNRNPCP1, RINT1, DUXAP8, OSGIN2, LRRC20, SLC25A52,
JAKMIP3, ZRANB1, GJA3, KLHL21, RHEBL1, ALOXE3, CTD-3138B18.4, TNFRSF10D, GUCY2D, CCT4, RP11-307N16.6, STON1-GTF2A1L, CCNT1, PITHD1, LSG1, HSPA4, KLF14, TEKT3, CFAP53, NOCT, CTNNAL1, ARG2, SOX8, XXBAC-BPG32J3.20, CCDC87,
RP11-130L8.3, GPR156, RP11-795F19.5, AL450992.6, MAPKBP1, MICU1, AL590763.5, ULBP2, KRTDAP, QRICH2, MAP1LC3B2, CD55, NFRKB, STEEP1, ATP6V1C1, TPTE2, CCK, CGB8, HAT1, TBC1D26, RP11-379K17.5, RMC1, C8orf58, TCEA1P1, UNC5A,
RSPH10B, RSL1D1, FOXO6, MC5R, ST13, ZNF699, KCND1, KRT8P12, EID2, USP17L1, PCYOX1, ATG101, NMB, RPL6P27, ZSCAN12P1, ZNF286A, MICA, LA16C-60H5.7, RP11-727F15.14, IL17C, EEF1A1P6, CAMSAP1, ANKRD33B, ERCC6L, MRPS31P4,
CNOT6LP1, RNF224, AREG, TPST1, LRRC37A15P, WNT9A, ZC3HC1, RP11-113K21.3, HIPK4, FBXO36P1, IFNWP2, SETP5, RGS9BP, SDC4, SNX25P1, KYAT1, ZNF670, GPX1P2, ZNF184, LMBR1, RP11-1035H13.3, SSB, MEX3C, LRRC37A6P, LRRC8E,
THUMPD3P1, RP11-566K19.5, H2AZ2, ING1, CYSRT1, RTN4R, FAM91A1, SEPHS1P6, FUT5, RNF32, RPS4XP22, MEX3B, TCAM1P, NPAS1, RPSAP61, OVOL1, RPS7, RECQL, ACTR8, CNP, CTD-2116N17.1, GS1-259H13.13, ETV5, HSPA12A, MSH4,
SNAPC1, ZBTB11, SUPV3L1, HDAC3, RP11-361M10.3, BEND3, DDN, RRN3, RP5-892F13.2, TUBB3, MNAT1, LATS2, RP11-287D1.3, SBNO1, FAM187A, SLC6A3, ETF1, YWHAQP7, SLC6A13, LRWD1, ALS2, DNAJA1, NBEAP3, PPP2R5D, CBX8,
PPP2R2D, SFR1, YWHAQ, CLPB, PHF13, GCLC, OR6R2P, FAM27E3, COPRS, CYTH3, EVPLL, RYBP, MAFA, ANLN, PALS2, RP11-849F2.7, RP11-174O3.1, PSD2, CDK7, ZNF211, BLZF2P, IRX2, CFAP161, AC109829.1, FCRLB

Transcription factor: HOXA1 (homeobox A1)
